sulfur amino acid metabolic process
Homo sapiens, Harmonizome dataset GO Biological Process Annotations 2023

The chemical reactions and pathways involving amino acids containing sulfur, comprising cysteine, homocysteine, methionine and selenocysteine. (Gene Ontology, GO_0000096)

Link: http://amigo.geneontology.org/amigo/term/GO_0000096
Set type: biological process
Association: gene-biological process associations from curated gene annotations
Measurement: association by literature curation

Genes (18):
ADI1 CBS CDO1 CPS1 CTH DPEP1 FMO1 GCLC MMUT MPST MSRA MTHFD1 MTHFR MTR MTRR NOX4 SMS TST
